# ZFP69 (ZFP69 zinc finger protein)

Organism: Homo sapiens
Source: ChEA3 tissue library, innate immunity
Content: genes co-expressed with the factor in samples of this tissue

Co-expressed genes (300):
PPT1, CAP1, ZFP69B, ZMPSTE24, FOXE1, XAGE1A, PRR32, OTX1, TMTC1, AGT, PINLYP, COL9A2, INAVA, ZNF280A, NKX6-1, XAGE1B, MAGEB2, NFYC, DCAF12L1, DYNLT5, CTD-2620I22.2, C3orf80, BMP8B, NBPF4, SP9,
SMAP2, FAM216B, HYDIN2, SQLE, FOXL2, HMGA1P1, CYP19A1, ROBO4, SPATA31F3, PKDCC, PPFIBP1, TRIT1, NKX2-4, KNOP1P1, CARS1P2, CTPS1, VSIG2, RP11-550F7.1, ERMAP, CCL21, YBX1, TDO2, APOC2, YBX1P1, CSPG4P13,
ADAMTS15, PPCS, MTSS1, TWIST1, SHOX2, PPP1R2P4, TRPM8, PTGS1, EXO5, ADAMTS8, FOXJ3, RLF, AR, SPA17, P3H1, NOMO1, APBB1IP, RP11-726G23.10, SPNS2, TBX18, PRR16, PCDHGA11, BARX1, ZNF684, NT5C1A,
CITED4, RP11-685B14.3, RP11-201K10.3, PABPC4, SPATA31F2P, BHLHE22, DMRT2, GLUD2, ZNF117, ALX4, GIPC3, ISM1, RFX8, ADCY8, SHANK1, DOCK10, VAV3, KCNQ4, ATP6V1B1, ULBP2, FAM91A3P, WIPF3, MSL3B, KLHL38, AC255361.1,
SLC22A31, RGS13, HMGA1, NRGN, MARVELD1, SATB2, DMRT3, RP11-488L18.4, UCN2, IPCEF1, RP5-1052I5.2, KDM4A, PCM1, SZT2, MEIOB, RAB11FIP5, DUSP9, PCDHB6, SPATA9, NTSR1, CMYA5, ERLIN2, RRP1B, SLC20A1, DUSP7,
LIMS1, TTC29, KCNK6, PCDH20, CSPG4, ENTR1P2, NFRKB, IGFBP3, LRRC3B, MYO1E, PPIE, SLC39A14, TRIM15, ABCC6, RP11-3J10.7, GGTLC4P, NBPF22P, PEX5L, RP11-889L3.4, EPB41L2, TRPC5OS, MLNR, MAP3K7CL, OXCT2, PCDHB8,
LANCL3, QPRT, KIF17, C10orf105, TSPYL5, NBPF6, SLC25A24P2, THEMIS3P, MAN1C1, EPRS1, DNASE1L3, HSPE1P3, PARM1, TPM3, HMGN2P6, PPP1R16A, GDPD5, CPNE2, RP11-403I13.9, SUOX, KRT18P32, NCKIPSD, HEYL, ARHGAP30, ATF6B,
SYNJ2, ALKAL1, RRS1, SNX19P2, FFAR4, B4GALT3, MYEOV, HDAC9, NKX3-2, RXFP1, NOS2, NT5E, CTD-2021A8.2, RPS6KA2, GABRR2, TPRG1, MYH9, ECHDC2, A2M, ITPRIPL1, CD1A, TTC13, XRCC1, RELL2, ERICH5,
HSPB7, GPC3, CD1B, RIMS3, UBAP2L, PRPS1, TUT7, DPEP1, CARD9, NPR1, MFSD2A, RFXAP, TMEM45B, FBXO28, CTNNAL1, TRPV1, SLC9A5, GTF2IP23, CBL, CHD1L, FOXQ1, MCM3AP, MAK16, SPRED2, SDC2,
AC125238.3, CDK6, MTHFD1L, AMY1C, BNIP3P10, PPM1F, RP11-810H18.1, RP11-613H2.1, MID2, HSPE1P11, KRT18P40, ESPNL, OR1N2, LL22NC03-84E4.13, RARRES2P10, RP11-169K19.1, OR11J5P, ZNF652P1, AC006499.3, AF121897.4, YWHAEP3, GSN, AC007327.6, RP5-827A12.2, COX5BP8,
MS4A8, CHAT, RP11-98H4.4, AQP3, RP11-928F19.3, TAS2R40, RP11-347H15.1, NRG1, RP11-120I21.3, CDC42SE1, CDK19, CTD-2272D18.2, ART2P, UBE2V2P2, CD1E, C11orf16, RP11-556O9.4, AC018442.1, RP11-627K11.3, RP11-294C11.10, CARD18, FOXD1, WDR26, KCNN2, ERVV-2,
RP11-813P10.1, RP11-32P22.1, RANP8, DNAJC19P4, XXBAC-B562F10.11, SLC27A3, FAM86C2P, RP11-471L13.3, TRBV8-2, COX6A1P2, RPL12P11, TBX15, RP11-90P5.1, DLX4, RPS21P1, RP11-353N4.5, SRP68P2, HOMER2, STX8P1, EVL, FAM86B3P, IKZF4, KCNJ18, HECA, TAF5L
